# Pericyte, Synovium

Organism: Homo sapiens
Source: CellMarker 2.0
Tissue: Synovium
Condition: normal

Marker genes (8):
- CD44 (CD44 molecule (IN blood group)): review (PMID 32509378)
- THY1 (Thy-1 cell surface antigen): reported as CD90; review (PMID 32509378)
- ICAM2 (intercellular adhesion molecule 2): review (PMID 32509378)
- ENG (endoglin): review (PMID 32509378)
- DLK1 (delta like non-canonical Notch ligand 1): reported as PREF1; review (PMID 32509378)
- NT5E (5'-nucleotidase ecto): reported as CD73; review (PMID 32509378)
- PPARG (peroxisome proliferator activated receptor gamma): review (PMID 32509378)
- DPP4 (dipeptidyl peptidase 4): review (PMID 32509378)

Cell Ontology: CL:0000669
Papers: Comparison of skeletal and soft tissue pericytes identifies CXCR4 + bone forming mural cells in human tissues. Bone research 2020 (PMID 32509378)
